# endosome transport via multivesicular body sorting pathway

Organism: Candida dubliniensis CD36
Source: Gene Ontology annotations
Aspect: biological process
Evidence codes: IEA electronic annotation

The directed movement of substances from endosomes to lysosomes or vacuoles by a pathway in which molecules are sorted into multivesicular bodies, which then fuse with the target compartment.

Genes annotated directly (2):
- VPS28 (ESCRT-I subunit protein): acts upstream of or within, IEA
- VPS36 (ESCRT-II subunit protein): acts upstream of or within, IEA

Further genes annotated to more specific terms (9):
VPS20 VPS4 CD36_54200 SNF7 VPS2 VPS27 HSE1 VPS22 VPS24

Identifier: GO:0032509
Synonyms: endosome transport via MVB sorting pathway
Parent terms: is a endosomal transport; is a multivesicular body sorting pathway
Child terms with annotated genes: late endosome to vacuole transport via multivesicular body sorting pathway (11)
